Organism: Homo sapiens
Source: Enrichr library DisGeNET
Set type: genes associated with a disease
Resource: https://www.disgenet.org

Genes (18):
CSF3 PANK1 SERPINF2 CCN2 ORAI3 STAT3 ACE SEA EGFR TLR2 SOAT1 CD36 ADAM10 IFNG C5AR1 CXCL8 ORAI1 SLC9A6

Gene set: Staphylococcal Infections
